Organism: Bos taurus
Source: Gene Ontology annotations
Aspect: biological process
Evidence codes: IBA biological aspect of ancestor; IEA electronic annotation; ISS sequence or structural similarity

Genes annotated directly (9):
- ACTA1: involved in, ISS; IEA
- ACTA2 (actin alpha 2, smooth muscle): involved in, ISS
- ACTN1 (actinin alpha 1): involved in, ISS (occurs in skeletal muscle myoblast)
- CAV2 (caveolin 2): involved in, ISS
- COL6A1 (collagen type VI alpha 1 chain): involved in, IBA
- KLHL40 (kelch like family member 40): involved in, IEA
- PPP3CA (protein phosphatase 3 catalytic subunit alpha): involved in, ISS
- PPP3CB (protein phosphatase 3 catalytic subunit beta): involved in, IEA
- RYR1 (ryanodine receptor 1): involved in, IEA

Further genes annotated to more specific terms (1):
CNTNAP1

GO term: skeletal muscle fiber development
The process whose specific outcome is the progression of the skeletal muscle fiber over time, from its formation to the mature structure. Muscle fibers are formed by the maturation of myotubes. They can be classed as slow, intermediate/fast or fast.
Identifier: GO:0048741
Synonyms: skeletal muscle fibre development; skeletal myofiber development; skeletal myofibre development
Parent terms: is a myotube cell development; part of skeletal muscle tissue development
Child terms with annotated genes: neuromuscular junction development, skeletal muscle fiber (1)
